Organism: Homo sapiens
Source: Harmonizome dataset CCLE Cell Line Gene CNV Profiles
Set type: cell line
Association: gene-cell line associations by copy number variation of gene across cell lines
Measurement: copy number variation by microarray

High copy number (22):
STT3B, UTRN, GRM8, RBM27, ATP8A2, FGFR1, LINC00339, CDC42, SNORD23, NOP53, CELA3A, ARHGEF5, NBPF1, LRRC69, CELA3B, GSTT1, LOC391322, GSTTP2, ARHGEF34P, OR2A7, UGT2B17, TRIM64

Low copy number (136):
- ZNF815P (zinc finger protein 815, pseudogene)
- TANC2 (tetratricopeptide repeat, ankyrin repeat and coiled-coil containing 2)
- TYR (tyrosinase)
- OR10G2 (olfactory receptor family 10 subfamily G member 2)
- OR4E2 (olfactory receptor family 4 subfamily E member 2)
- PKP4 (plakophilin 4)
- MIR892B (microRNA 892b)
- MIR892A (microRNA 892a)
- PER3P1 (PER3 pseudogene 1)
- COXFA4 (cytochrome c oxidase associated subunit FA4)
- C1GALT1 (core 1 synthase, glycoprotein-N-acetylgalactosamine 3-beta-galactosyltransferase 1)
- ST8SIA5 (ST8 alpha-N-acetyl-neuraminide alpha-2,8-sialyltransferase 5)
- RPA3 (replication protein A3)
- DAPL1 (death associated protein like 1)
- TMEM106B (transmembrane protein 106B)
- RNF216-IT1 (RNF216 intronic transcript 1)
- ACTB (actin beta)
- FSCN1 (fascin actin-bundling protein 1)
- MIR589 (microRNA 589)
- FBXL18 (F-box and leucine rich repeat protein 18)
- ARL4A (ARF like GTPase 4A)
- RNF216 (ring finger protein 216)
- AGR2 (anterior gradient 2, protein disulphide isomerase family member)
- SOSTDC1 (sclerostin domain containing 1)
- ANKMY2 (ankyrin repeat and MYND domain containing 2)
- AGR3 (anterior gradient 3, protein disulphide isomerase family member)
- MIOS (meiosis regulator for oocyte development)
- LOC100131257 (zinc finger protein 655 pseudogene)
- WIPI2 (WD repeat domain, phosphoinositide interacting 2)
- RNF216P1 (ring finger protein 216 pseudogene 1)
- RBAKDN (RBAK downstream neighbor)
- RBAK (RB associated KRAB zinc finger)
- RBAK-RBAKDN (RBAK-RBAKDN readthrough)
- GLCCI1 (glucocorticoid induced 1)
- VWDE (von Willebrand factor D and EGF domains)
- SCIN (scinderin)
- SLC29A4 (solute carrier family 29 member 4)
- MIR181A1HG (MIR181A1 host gene)
- BRAT1 (BRCA1 associated ATM activator 1)
- MIR4648 (microRNA 4648)
- LFNG (LFNG O-fucosylpeptide 3-beta-N-acetylglucosaminyltransferase)
- AMZ1 (archaelysin family metallopeptidase 1)
- ZDHHC4 (zDHHC palmitoyltransferase 4)
- MEOX2 (mesenchyme homeobox 2)
- ZNF853 (zinc finger protein 853)
- INTS15 (integrator complex subunit 15)
- GRID2IP (Grid2 interacting protein)
- FAM220A (family with sequence similarity 220 member A)
- KDELR2 (KDEL endoplasmic reticulum protein retention receptor 2)
- RAC1 (Rac family small GTPase 1)
- PMS2CL (PMS2 C-terminal like (pseudogene))
- PAPOLB (poly(A) polymerase beta)
- RADIL (Rap associating with DIL domain)
- AP5Z1 (adaptor related protein complex 5 subunit zeta 1)
- MIR4656 (microRNA 4656)
- LRRC72 (leucine rich repeat containing 72)
- TRG-AS1 (TRG antisense RNA 1)
- AIMP2 (aminoacyl tRNA synthetase complex interacting multifunctional protein 2)
- USP42 (ubiquitin specific peptidase 42)
- EIF2AK1 (eukaryotic translation initiation factor 2 alpha kinase 1)
- TNRC18 (trinucleotide repeat containing 18)
- CHST12 (carbohydrate sulfotransferase 12)
- TTYH3 (tweety family member 3)
- ZNF12 (zinc finger protein 12)
- PMS2 (PMS1 homolog 2, mismatch repair system component)
- MMD2 (monocyte to macrophage differentiation associated 2)
- DAGLB (diacylglycerol lipase beta)
- GNA12 (G protein subunit alpha 12)
- CSH2 (chorionic somatomammotropin hormone 2)
- LOXHD1 (lipoxygenase homology PLAT domains 1)
- ICA1 (islet cell autoantigen 1)
- PRSS2 (serine protease 2)
- PHF14 (PHD finger protein 14)
- PRSS1 (serine protease 1)
- FOXK1 (forkhead box K1)
- CYTH3 (cytohesin 3)
- TSPAN13 (tetraspanin 13)
- ELFN1 (extracellular leucine rich repeat and fibronectin type III domain containing 1)
- ETV1 (ETS variant transcription factor 1)
- MRM2 (mitochondrial rRNA methyltransferase 2)
- NUDT1 (nudix hydrolase 1)
- BZW2 (basic leucine zipper and W2 domains 2)
- INTS1 (integrator complex subunit 1)
- PSMG3-AS1 (PSMG3 antisense RNA 1)
- TFAMP1 (transcription factor A, mitochondrial pseudogene 1)
- PSMG3 (proteasome assembly chaperone 3)
- MAFK (MAF bZIP transcription factor K)
- TMEM184A (transmembrane protein 184A)
- CRPPA-AS1 (CRPPA antisense RNA 1)
- GH2 (growth hormone 2)
- UNCX (UNC homeobox)
- BRI3BP (BRI3 binding protein)
- COL28A1 (collagen type XXVIII alpha 1 chain)
- MIR4655 (microRNA 4655)
- SNX8 (sorting nexin 8)
- MICALL2 (MICAL like 2)
- MDFI (MyoD family inhibitor)
- ZNF890P (zinc finger protein 890, pseudogene)
- ZFAND2A (zinc finger AN1-type containing 2A)
- MIR339 (microRNA 339)
- CYP2W1 (cytochrome P450 family 2 subfamily W member 1)
- MTRNR2L6 (MT-RNR2 like 6 (pseudogene))
- MYLK4 (myosin light chain kinase family member 4)
- LOC442497 (uncharacterized LOC442497)
- FOXL3-OT1 (FOXL3 overlapping transcript 1)
- IL1RAP (interleukin 1 receptor accessory protein)
- IQCE (IQ motif containing E)
- SKAP1 (src kinase associated phosphoprotein 1)
- COX19 (cytochrome c oxidase assembly factor COX19)
- FLJ44511
- PDGFA (platelet derived growth factor subunit A)
- PIGN (phosphatidylinositol glycan anchor biosynthesis class N)
- CSH1 (chorionic somatomammotropin hormone 1)
- GPR146 (G protein-coupled receptor 146)
- PRKAR1B (protein kinase cAMP-dependent type I regulatory subunit beta)
- DNAAF5 (dynein axonemal assembly factor 5)
- CARD11 (caspase recruitment domain family member 11)
- FAM20C (FAM20C golgi associated secretory pathway kinase)
- UMAD1 (UBAP1-MVB12-associated (UMA) domain containing 1)
- GET4 (guided entry of tail-anchored proteins factor 4)
- SUN1 (Sad1 and UNC84 domain containing 1)
- ADAP1 (ArfGAP with dual PH domains 1)
- GPER1 (G protein-coupled estrogen receptor 1)
- EIF3B (eukaryotic translation initiation factor 3 subunit B)
- NXPH1 (neurexophilin 1)
- CRPPA (CDP-L-ribitol pyrophosphorylase A)
- DGKB (diacylglycerol kinase beta)
- KCNU1 (potassium calcium-activated channel subfamily U member 1)
- ZNF14 (zinc finger protein 14)
- FAM182B (family with sequence similarity 182 member B)
- PRDM16 (PR/SET domain 16)
- THSD7A (thrombospondin type 1 domain containing 7A)
- MAD1L1 (mitotic arrest deficient 1 like 1)
- UST (uronyl 2-sulfotransferase)
- TAF8 (TATA-box binding protein associated factor 8)
- CHLSN (cholesin)

Gene set: MOLT4
